Cajal-Retzius Cells
Homo sapiens, Enrichr library PanglaoDB Augmented 2021

Set type: marker genes of a cell type
Resource: https://panglaodb.se/

Genes (174):
NSMCE3, NCAN, INSYN2A, CALB2, ERC2, CLVS2, CHN1, GALNT13, BARHL2, RAB11FIP2, ELAVL3, ZCCHC12, PHF21B, GNL3L, WNT7B, ZDHHC22, ADGRL3, NUDT2, NRG1, APLP1, DPYSL5, ANK2, NAP1L3, ST8SIA3, SCRT1,
LHX5, KIF5A, PAK5, PCDH8, PNOC, RGMB, RELN, LINGO2, KIF1B, EMX2, SMOC2, ATP13A2, GRIA2, DACH1, TRIM44, SNCB, NDNF, KCNC1, EOMES, AATF, ADAM12, ADCYAP1R1, CDH4, OPCML, CNR1,
SYT1, CNTN2, LHX1, TMEM59L, BRINP1, DNM3, RALGPS2, SNAP25, FLRT3, ST3GAL5, GDAP1L1, ZDBF2, MAP1B, FUT9, NDRG4, DYNC1I1, MAPK8, CIB2, CCM2, NEFM, RNF138, CRMP1, DIPK1B, TMEM35A, ELAVL2,
ABCC5, CELF3, NOL4, PNMA2, REEP2, MEGF10, ISOC1, STMN2, FAXC, MAP9, LNPK, RIMS4, TUBB2B, ZNF536, ZIC2, SLITRK1, SYT4, CNRIP1, STMN4, EPHA7, CACNA2D2, PABPN1, CACNA1B, CADM2, TMEM170B,
PCDH19, PURG, SLC17A6, KCNQ2, INA, NOVA1, HAR1A, LZTFL1, SMAD1, MAP2, GRID2, DIABLO, SLC25A36, SULT4A1, SH3GL2, PREPL, TBCK, EFNB3, KIF5C, NANOS1, ATRNL1, MAP6, SLC25A46, DCLK1, TBR1,
CAMKV, CSRNP3, HOMER2, TMEM200C, MAPK4, LRCH2, TMEM151B, ABI2, HMGCLL1, TCEAL7, FAT3, WRAP73, GDF5, ASTN1, KIF1A, CLSTN2, NBEA, ACHE, KCNH7, EDIL3, FAM171B, CACNG7, SLC35F1, SRGAP3, TAGLN3,
EBF3, RIPOR2, LINGO1, NLGN1, DACT1, ACTL6B, OLFM3, ADGRB3, CCDC177, TCEAL1, NHLH2, B3GALT1, PTPN5, TMEM179, GAP43, PPFIA2, PLPPR5, FSD1, GPM6B, TMEM163, CNTNAP2, SNAP91, NEFL, SLITRK5
